Organism: Homo sapiens
Source: CellMarker 2.0
Tissue: Uterine cervix
Condition: normal

Marker genes (4):
- GDA (guanine deaminase): experiment (PMID 33462395)
- KRT18 (keratin 18): experiment (PMID 33462395)
- AGR2 (anterior gradient 2, protein disulphide isomerase family member): experiment (PMID 33462395)
- KRT7 (keratin 7): experiment (PMID 33462395)

Cell type: Columnar epithelial cell, Uterine cervix
Cell Ontology: CL:1000405
Papers: Opposing Wnt signals regulate cervical squamocolumnar homeostasis and emergence of metaplasia. Nature cell biology 2021 (PMID 33462395)
